Organism: Homo sapiens
Source: Harmonizome dataset PFOCR Pathway Figure Associations 2023
Set type: pathway

Genes (24):
AKT2, BAD, CDKN1B, ELK1, ERBB2, ERBB4, EREG, ERRFI1, GRB2, GRB7, HRAS, HSP90AB1, MAP2K1, MTOR, MYC, PDK1, PIK3R1, PRKCI, PTEN, RAF1, RPS6, RPS6KB1, SI, SOS2

Gene list: PMC2880289__F6
Complex deregulation of the Neuregulin/ERBB2 signaling pathway (Pathway Figure Optical Character Recognition, )
Study: PMC2880289
Link: https://pfocr.wikipathways.org/figures/PMC2880289__F6.html
